ADRA2C
Homo sapiens, Harmonizome dataset Pathway Commons Protein-Protein Interactions

adrenoceptor alpha 2C. Alpha-2-adrenergic receptors are members of the G protein-coupled receptor superfamily. They include 3 highly homologous subtypes: alpha2A, alpha2B, and alpha2C. These receptors have a critical role in regulating neurotransmitter release from sympathetic nerves and from adrenergic neurons in the central nervous system. The mouse studies revealed that both the alpha2A and alpha2C subtypes were required for normal presynaptic control of transmitter release from sympathetic nerves in the heart and from central noradrenergic neurons. The alpha2A subtype inhibited transmitter release at high stimulation frequencies, whereas the alpha2C subtype modulated neurotransmission at lower levels of nerve activity. This gene encodes the alpha2C subtype, which contains no introns in either its coding or untranslated sequences. [provided by RefSeq, Jul 2008] (NCBI Entrez Gene Database, 152)

Link: http://www.ncbi.nlm.nih.gov/gene/152
Set type: interacting protein
Association: protein-protein associations from low-throughput or high-throughput protein-protein interaction data
Measurement: association by data aggregation

Genes (42):
- EIF2B1 (eukaryotic translation initiation factor 2B subunit alpha)
- GNAI1 (G protein subunit alpha i1)
- GNAI2 (G protein subunit alpha i2)
- GNAO1 (G protein subunit alpha o1)
- GNB1 (G protein subunit beta 1)
- GNB2 (G protein subunit beta 2)
- GNB3 (G protein subunit beta 3)
- GNB4 (G protein subunit beta 4)
- GNB5 (G protein subunit beta 5)
- GNG10 (G protein subunit gamma 10)
- GNG11 (G protein subunit gamma 11)
- GNG12 (G protein subunit gamma 12)
- GNG13 (G protein subunit gamma 13)
- GNG2 (G protein subunit gamma 2)
- GNG3 (G protein subunit gamma 3)
- GNG4 (G protein subunit gamma 4)
- GNG5 (G protein subunit gamma 5)
- GNG7 (G protein subunit gamma 7)
- GNG8 (G protein subunit gamma 8)
- GNGT1 (G protein subunit gamma transducin 1)
- GNGT2 (G protein subunit gamma transducin 2)
- GRK1 (G protein-coupled receptor kinase 1)
- GRK2 (G protein-coupled receptor kinase 2)
- GRK3 (G protein-coupled receptor kinase 3)
- GRK4 (G protein-coupled receptor kinase 4)
- GRK5 (G protein-coupled receptor kinase 5)
- GRK6 (G protein-coupled receptor kinase 6)
- GRK7 (G protein-coupled receptor kinase 7)
- PPP1R9B (protein phosphatase 1 regulatory subunit 9B)
- SNAP23 (synaptosome associated protein 23)
- SNAP25 (synaptosome associated protein 25)
- SNAP29 (synaptosome associated protein 29)
- STX10 (syntaxin 10)
- STX12 (syntaxin 12)
- STX6 (syntaxin 6)
- STX7 (syntaxin 7)
- UCHL1 (ubiquitin C-terminal hydrolase L1)
- VAMP1 (vesicle associated membrane protein 1)
- VAMP2 (vesicle associated membrane protein 2)
- VAMP3 (vesicle associated membrane protein 3)
- VTI1B (vesicle transport through interaction with t-SNAREs 1B)
- YWHAZ (tyrosine 3-monooxygenase/tryptophan 5-monooxygenase activation protein zeta)
